TG(20:0/22:2(13Z,16Z)/22:5(4Z,7Z,10Z,13Z,16Z))
Homo sapiens, Harmonizome dataset HMDB Metabolites of Enzymes

Link: http://www.hmdb.ca/metabolites/HMDB46015
Set type: metabolite
Association: protein-metabolite associations by manual literature curation
Measurement: association by literature curation

Genes (34):
- APOA1 (apolipoprotein A1)
- APOA4 (apolipoprotein A4)
- APOA5 (apolipoprotein A5)
- APOB (apolipoprotein B)
- APOC3 (apolipoprotein C3)
- APOE (apolipoprotein E)
- CD36 (CD36 molecule (CD36 blood group))
- CEL (carboxyl ester lipase)
- CES1 (carboxylesterase 1)
- CETP (cholesteryl ester transfer protein)
- CPT1A (carnitine palmitoyltransferase 1A)
- CPT1B (carnitine palmitoyltransferase 1B)
- CPT2 (carnitine palmitoyltransferase 2)
- DGAT1 (diacylglycerol O-acyltransferase 1)
- DGAT2 (diacylglycerol O-acyltransferase 2)
- LIPA (lipase A, lysosomal acid type)
- LIPC (lipase C, hepatic type)
- LIPE (lipase E, hormone sensitive type)
- LIPF (lipase F, gastric type)
- LIPG (lipase G, endothelial type)
- LPL (lipoprotein lipase)
- MGLL (monoglyceride lipase)
- MOGAT1 (monoacylglycerol O-acyltransferase 1)
- MOGAT2 (monoacylglycerol O-acyltransferase 2)
- MOGAT3 (monoacylglycerol O-acyltransferase 3)
- MTTP (microsomal triglyceride transfer protein)
- P4HB (prolyl 4-hydroxylase subunit beta)
- PLB1 (phospholipase B1)
- PNLIP (pancreatic lipase)
- PNLIPRP1 (pancreatic lipase related protein 1)
- PNLIPRP2 (pancreatic lipase related protein 2 (gene/pseudogene))
- PNPLA3 (patatin like domain 3, 1-acylglycerol-3-phosphate O-acyltransferase)
- PNPLA4 (patatin like domain 4, phospholipase and triacylglycerol lipase)
- SLC27A1 (solute carrier family 27 member 1)
